HT1376
Homo sapiens, Harmonizome dataset CCLE Cell Line Gene Expression Profiles

Set type: cell line
Association: gene-cell line associations by differential expression of gene across cell lines
Measurement: gene expression by microarray

High expression (408):
GDPD2, FCGR3B, CHP2, LAMB4, TNNT3, GJA5, CYB5R1, OR5P2, OR5P3, NDFIP2, BZW2, NECTIN4, YPEL3, TCEAL4, FOXO4, PPP1R14C, IRF6, RMI2, PAK6-AS1, SYT8, C1QTNF6, CPAMD8, TNNI2, PPP4C, EMP2,
SLC6A9, FMR1, ZBED2, ABCG2, SNCG, KDF1, VGLL1, GTF2H4, TMEM234, MANBA, ELOVL1, RAD23B, CRCT1, NRK, KRT73, CAPN6, ANKRD65, MOB3C, BICDL1, CARHSP1, ID4, TMEM186, KAT8, AFM, HTATSF1,
GRAMD2A, NEURL1, TRIM29, TINCR, RPS6KA4, SIGLEC6, DSG1, PRDX5, XAGE3, KRT1, KRTDAP, HES2, CYP1A1, ADIRF, IPMK, CLEC1A, SH3GLB2, ZFAND5, SNN, KIF22, PIP5K1A, PKP3, AGAP11, ZNF704, SPRR3,
SLC47A2, PAGE4, ZNF488, JPH2, DAPK1, SEPTIN8, LOC100506358, H2BC1, H2BC17, PRSS27, RNF217, LCMT1, CTSD, SSX3, MBOAT1, PLAC4, MMP28, SACK1B, CCHCR1, UPK1B, COL4A5, SHISA5, HLA-G, ADAMTSL4, PLCXD3,
MBNL2, DCST2, AMOTL1, MMRN2, TCEAL1, LHX4, LYPD5, ZBED5, PRR9, CARD18, TRIM26, LITAF, INHA, ZNF331, DECR1, THSD7A, EBNA1BP2, EIF4E3, LINC00294, BTBD8, MKNK1, MAPK4, SCCPDH, NRM, LOC100507033,
LOC554206, STX4, TGFBR3, C1orf21, LAMP1, RNASE7, TSPYL6, E2F3, PTPN3, KRT14, ZNF768, TRIM21, HES5, MDS2, LOC100506431, CCL27, TMEM250, CD2BP2, AQP3, KRT24, OR2B6, MPZL2, IL20RB, SKP2, DSC3,
KLF8, MICALL1, CDKN2B-AS1, MOV10, SCUBE2, CAPG, POU2F3, GLTP, CPPED1, HSPA1B, ATP6V1B1, LY6G6C, MSX2, NPFFR2, TLE6, CDIPT, GRAMD1C, P3H2, ERAP1, PHLDB2, RILPL1, SZT2, ZBED6, PERP, SDHC,
WNT10A, WHR1, HSD3B1, ZNF688, P2RX4, MRPS18B, PPCS, CTAGE1, OSBP2, ZSCAN4, PPP2R3A, CLN3, DAG1, DEXI, MTMR11, KRT79, HRAS, CYP1A2, TMEM40, ITPRIPL2, TOMM34, UBXN10, MAPKBP1, TFG, DNAJB7,
AMOT, GNL1, FBLN1, CTDSPL, ULK4, C10orf67, OBSL1, MAPK3, BCAR3, CRACDL, OTUD7B, ABTB1, TPPP3, EPAS1, VWA1, TTC12, TMEM9B, APOBEC3A, TCEAL9, RUSF1, CISD1, DRD1, NFYC, USP1, TUFT1,
VWA5A, LIMA1, OR2F2, INSL4, TMEM219, XPC, TET2, EXPH5, FBXL19, ZNF747, MACIR, SGIP1, PER3, TAGLN2, KRT71, SLC5A6, KLF4, FBXL3, SLC22A11, S100A7A, FADS3, DSC1, CDC20, POLR2J4, GASK1A,
ZNF362, PACSIN3, S1PR5, CLEC16A, GRAMD2B, SSX5, LUZP2, ATP1A4, MGAM, MDC1, COMT, SLC30A8, MICAL2, ZNF350, SLC60A2, FEZ1, SYT16, LOC100506725, YIPF1, DDR1, SCD5, GBA3, POLR1HASP, FRMD4A, DDX53,
RXRA, CACNG4, KIAA1217, FUS, LOC401068, DR1, GM2A, SLC46A1, TCEAL8, USP21, LCE3D, LOC90246, TRPM6, KRT222, SEMA3F, SPIN4, SLC11A2, PDLIM5, NXT1, SAP30L, PPP1R11, NEDD9, FAAH, CHTF8, SIRPB2,
DIP2B, CITED4, PLAC9, HDHD5-AS1, EXO5, HRK, TMEM45A, C8orf58, RAB40C, XGY2, LOC728024, ZMAT2, F11R, SLC1A6, SERINC2, SERPINB4, OR11A1, MAGEA8, ERVMER34-1, BCAR4, FLJ32154, PAQR7, UHMK1, TSTD1, LOC644656,
VAV3, PPIA, ENSA, ANO3, OSR2, PIK3IP1, MAST4, APOOL, RHOD, GAGE1, FAM9C, LAYN, GPR158, ERI3, TACSTD2, WEE1, COQ4, ARNT, ZKSCAN4, PRSS8, CASQ1, SNX13, HPSE, PCDH1, VPS72,
CCK, PSMA8, CYRIA, SF3B4, NFATC2IP, TSPAN1, NAA20, ZDHHC12, MAFK, PSCA, GOLGA2, CDC42SE1, SPNS1, RHOBTB2, DYNLRB2, IRAG1-AS1, RFESD, RAB14, PLLP, LOC100505811, RACGAP1, FBLN7, SLC35A2, PTH2R, ORAI3,
C6orf136, LOC100147773, DCAF8, NALCN, PWWP2B, ATP11A, NIT1, SMIM13, CTPS1, KCNJ15, LCAT, BBOX1, ID3, RASL11B, DEDD, ZDHHC23, TMBIM1, NAXD, MED8, C10orf55, BCL9L, GCNT4, RETREG1, NSFL1C, GRHL1,
S100A8, DLK2, ATG7, ABCC13, CNOT12, DHX16, ATF1, CRYAB

Low expression (231):
ASB15, MRPS35, DAGLA, PAK1, UBASH3A, YARS2, HIPK2, LOC100505835, DPEP1, NACAD, SLC2A4, ITM2C, FAM120A, MGC34800, GARIN2, ETNK1, LIPI, HDC, KCNK13, LEP, RGS19, OR1A1, CDH8, FTL, ICA1L,
FGFR1OP2, HSPB6, DPPA5, RASGEF1C, LOC100131691, ADD3, CD320, GRAMD1A, ZNF579, DLGAP3, NKX2-1, GUCY1B2, STK38L, PYROXD1, PARD3B, RAB29, DCP1B, TMEM63C, ATP7A, KATNAL2, SPACA7, MC3R, MUCL3, MSN, INTS13,
TTC3, PYROXD2, CHUK, KRT35, GOLT1B, HCN2, LOC100507530, BTAF1, VPREB1, ZBTB46, FAM131B, C2CD5, KRTAP19-3, RGL4, R3HDM1, DKFZp434L192, DNM1L, OR1J4, IQCF6, FKBP5, EXOC6, RORB, DCAF7, SELPLG, TRDMT1,
FRS3, MIR99AHG, MYBPH, ARHGEF3, PCNX4, ZFPM2, CARTPT, PPP3R1, WTIP, DNAJC10, MGAT2, DMAC2, SACS, AQP5, PSPN, PRDX3, KRT37, NUDT17, ZFP41, PLEKHB2, TMEM169, SLC35D3, STXBP4, ZNF862, LCP2,
CRYGS, TM9SF3, FAM216B, KCNE5, PDK3, ATP8B2, SLC35B4, NBEA, LANCL2, PRKX, SIMC1, CRNDE, PLA2G1B, HMCN1, TMEM196, DDX52, CCDC38, COL26A1, DDHD1, TEX41, RTN4RL2, ZGLP1, MMP10, FNDC1, IPO8,
ALDH2, LMO1, GPI, SPACDR, RAB11FIP5, NOL4L, ACVRL1, STARD3NL, PUS7L, UTY, NUDT9P1, YEATS2, COMMD7, KCTD17, CYB5D1, PRKAG2, BEST1, CCNJ, BTBD9, OR5L2, GDPD1, CSNK2A2, FKBP3, RNF8, KNCN,
CCDC112, CCDC126, CLTCL1, SRP14, ITPKB, RNASE2CP, DYRK4, SLC16A11, OR10A4, ZNF30, NDUFV3, MTFMT, MLNR, PDGFRA, SHC2, ABR, GREB1L, SPATA12, BECN1, UBR3, HOMER1, TMEM184C, KRTAP2-1, SYNRG, MARCHF5,
STX2, NUP210P1, RELN, LOC100507194, GLCE, LOC642852, STX8, NSF, AAMDC, CYTL1, SRY, PSPH, NMT2, INHBA, PIK3R1, PRKCA, CCR7, NIFK, CAPRIN2, RIT1, SEC23IP, GRB2, ZNF814, SH3BGR, SCARNA2,
PROC, CYP27A1, PPP6R1, TRIM36, CCDC91, PRDM15, INTS2, HHATL, NT5C2, FAM222B, BICD1, SH3BP5, ZDHHC22, ZSWIM6, F13A1, LPAR4, C10orf90, ZC3H15, FAM117A, RDH11, CIMIP4, ATOH1, INSM1, C3P1, IFI27L2,
TSC22D3, ZRANB3, ANO4, MBL2, CIMAP1C, SAMD4A
